Organism: Gallus gallus
Source: Gene Ontology annotations
Aspect: biological process
Evidence codes: IEA electronic annotation

Genes annotated directly (2):
- IL12B (interleukin 12B): involved in, IEA
- PDP2 (pyruvate dehyrogenase phosphatase catalytic subunit 2): involved in, IEA

Further genes annotated to more specific terms (13):
A0A8V0XN35 MTOR STAT4 MYB ASCL2 PIK3R1 NFKBIZ IRF4 TBX21 GATA3 KMT2A IL10 ENTPD7

GO term: T-helper cell differentiation
The process in which a relatively unspecialized thymocyte acquires specialized features of a T-helper cell.
Identifier: GO:0042093
Synonyms: helper T cell differentiation
Parent terms: is a CD4-positive, alpha-beta T cell differentiation
Child terms with annotated genes: T-helper cell lineage commitment (3); T-helper 1 cell differentiation (5); T-helper 2 cell differentiation (3); T follicular helper cell differentiation (3); T-helper 17 cell differentiation (3)
